# NCIH716

Organism: Homo sapiens
Source: Harmonizome dataset DepMap CRISPR Gene Dependency
Set type: cell line
Association: gene-cell line associations by sensitivity of cell line to gene knockdown
Measurement: relative cell proliferation

Colon Adenocarcinoma cell line (Cancer Dependency Map)

Genes (543):
HS3ST2, ATOH1, UNC93A, ISLR, DCUN1D3, ARRDC3, BDKRB2, SLC52A1, NAT14, DNAI1, CYP1A1, CD93, SEC24D, AMZ1, BPIFB3, SLC5A6, TRPV6, HYAL3, SLC2A7, AQP3, ZNF282, ABCC4, S100A13, ZBP1, UGT2B7,
PLEKHM2, RTKN, FEM1A, SYNDIG1, YIF1B, UPB1, ISX, KRT78, PLEKHS1, LVRN, RMDN3, PADI1, NKX2-8, HKDC1, LRRC8D, MASP1, UBR7, DGLUCY, CEP41, KRTAP15-1, RIBC1, ANGEL1, TRPC3, DPT, TMEM52B,
CRNN, PHACTR3, NINL, BEND4, DIO3, RBL2, NOS1AP, POMGNT1, CDH26, BCL2L2, GUCD1, CCL27, MAGEB10, FBLN7, HOXA6, DXO, ILDR2, SDC1, LRP2, ZNF862, PRSS1, RNF113B, COL9A1, PCK1, ST3GAL5,
HK1, WFDC12, MCTP1, HDGF, GABRD, SH3BP4, PRPH2, MAGEA4, CTRB1, ARHGAP22, APBA2, PRELP, FHOD3, TMEM125, CTNND2, IL11RA, KRT32, F3, OGFR, SCN8A, ODAD1, TPM3, NME4, CIMIP5, ASIC4,
CXCL12, CBLN3, ATP1B1, ABL1, EFCC1, USP11, ZNF385A, OVOL2, NR4A1, XCR1, RNH1, CHST3, SMO, GJA1, LINGO4, TACR1, ZNF662, SLC8A3, LYRM1, CYB5R2, TCEAL9, CHAT, KCTD14, SLC45A1, PTGIS,
PTPN13, TMEM200B, SCARB1, FRMD1, GAS6, GPR37L1, DNAJB2, EVA1C, POMGNT2, KLF8, KCND3, TMED8, AKT1, RTP4, HELT, CD300A, DDR2, SUN5, PLB1, DPEP1, DCAF6, PRKAA2, NEFH, CLN3, SIRAL2,
CLDN4, VSTM2L, SLC6A6, PSENEN, DNAJC7, OR6A2, SCD5, SLC35G3, ZNF771, ATP2B4, CLBA1, TANC1, EVX1, RAB33A, BIN2, NR2F1, PGCKA1, KCNJ4, MYT1L, DPPA2, KBTBD2, HTR3E, FBXW2, PARP9, S1PR2,
SLC25A33, LRRC57, AOC1, ITGAM, DCAF8L1, OR51S1, CFB, FREY1, SSC4D, PDILT, TTC16, FTO, KCNK10, GPR31, BEST2, CYP4B1, ZNF362, ZNF33B, CDCP2, IRX3, GATAD2B, TMEM273, GPR68, ADRA2A, HOXA7,
RPS6KL1, BLVRA, GYS2, CCDC27, EMP2, FLVCR1, SYNDIG1L, MCC, APBB2, OR2AT4, ZNF679, PFKFB1, KRT79, SPMIP7, GRK3, VGLL2, WDR86, CCDC78, OXGR1, ZNF705B, CPLX1, MTMR7, COX8C, RBM5, HDC,
MST1R, NECTIN4, ARHGEF38, PLPPR4, SERPINE3, NUAK1, HSD3B7, KHNYN, MMP26, HSPA12A, OR2A14, TICAM2, BCL11A, HNF1A, VPS13A, DENND6A, CSF1, LAT2, MIEF1, ZNF652, GDF10, ZNF546, LRRC18, CAMP, PKHD1,
ACTN4, CAV2, LRRC8B, MYO7B, ADORA2A, GPHA2, GNAQ, SERPINA3, KRT75, NR1H4, LRFN2, GSTM5, TEX44, SHISAL2B, INSC, KCNE5, GGTLC1, IFITM10, TET3, KRT84, ESPNL, YBX2, MEX3C, PKDCC, IFITM2,
TFAP2D, SPRR3, CREBZF, ITGB4, DLK1, UBASH3A, ELOVL3, JAZF1, BIN3, PHYH, NAXD, FARP1, VASH1, OR10C1, NNAT, SLC2A6, SPMIP9, TULP3, ARRDC2, BSX, WSB2, SMIM15, CMPK2, CDPF1, TTC36,
STRN3, MATN2, DNAJC14, MOG, HLA-E, KLHDC3, PIP, CALML4, SLC22A17, GNRHR, ZNF684, MICOS13, SPSB1, ACSL1, NDN, TRABD2A, SPEM1, NKD1, SLCO4C1, ANKRD66, OLFM2, NKIRAS2, EEPD1, TEX101, MCEMP1,
SLC18A2, PTP4A3, FASTKD4, CNOT7, CXCR2, SEMA3E, GJD4, BTD, LYPD1, KMT2B, CAMTA2, MLF1, NES, PEBP1, OR10H5, UNC79, KIF26A, PAK1, PCED1B, MAP3K3, MBNL1, P2RX1, GRK6, NFE2, GSE1,
DYM, ASTL, HSPA1L, MICAL3, C1QTNF7, IGF2BP3, NKAPL, DENND5A, FGF17, MAF1, COX15, GZMK, RBM11, AFAP1L2, SYNPO2, S1PR4, ITGAX, PRR27, MACIR, LPAR5, PROB1, FCRLA, RRBP1, CDR2, KLHL36,
SLC39A5, TNIP2, IFI27, PNMA8A, TMEM134, B3GNT8, GGACT, CXCL5, DLX2, MIB1, CCDC40, CCNF, TNFSF13B, RTP1, DNAJB11, COP1, OR5AS1, PKP2, PRDX3, CACNA1E, SYT5, LILRA2, SLC19A3, DMGDH, IL27,
OR13C8, JMY, PPME1, MFSD8, OR6X1, SLC35G6, RUSF1, MYO1H, CLPB, APOF, LYZL4, TPST2, LRRK1, OLFML3, FMO1, RNF148, ZNF488, ZDHHC5, BLCAP, FAM120AOS, ADAMTS13, OR52N5, RSPH14, CR1L, IFT80,
FRG2C, GNAT1, SLCO2B1, CYB5D2, SLC45A3, ISLR2, OR10P1, RAB13, BARHL1, APOL6, IMPDH1, CST9, JMJD7, TBX18, FRS3, ADISSP, C18orf32, TTC24, CCDC85C, TMEM126A, ST6GALNAC4, CLCN3, MPV17, ASB2, HPN,
SUSD3, XYLT1, DUSP23, KIF25, C3orf18, ZNF835, ASH1L, PRR30, INSYN1, FANK1, GPR137, FERMT3, NMNAT1, RARRES1, APCDD1, SGTB, ALOX12, SSTR3, TCEAL2, SLC4A1, ZNF436, COL4A3, ZP4, NSFL1C, HYCC1,
IFIH1, ALDH3B2, FAM204A, MID2, UXS1, SBK2, ATP4A, GGCT, CCL26, RABIF, TAS2R39, CUL7, SYT6, AKR7A3, DUSP4, CTSH, RASGRF2, KCNA10, CLDN25, RIMKLB, DYNLT4, PDK3, MEA1, KDM7A, DUOX2,
OR4D5, TRIM10, PTPN20, CLCA4, SEMA5A, TMEM64, BMF, TRH, NTRK2, SLC11A1, DOCK11, PYCR1, SDCBP, MAPKAPK2, RPS6KB2, NREP, H2BW1, ANAPC13, RBM33, DERL1, DNAJB12, SEPTIN10, CFAP144, LDLRAD1, TMEM161B,
HES6, SIRT4, PASK, CDA, RXRG, SP8, SLC35F1, RIPK3, BRI3, PLA2G3, ING1, METTL2B, GALP, FOXM1, ACTL6B, SLC7A10, IQGAP1, HLA-C

Link: https://depmap.org/portal/cell_line/ACH-000491
